syndromic X-linked intellectual disability Raymond type
Rattus norvegicus, Alliance of Genome Resources disease annotations

A syndromic X-linked intellectual disability characterized by intellectual disability and marfanoid habitus that has material basis in mutation in the ZDHHC9 gene on chromosome Xq26.1.

Identifier: DOID:0060824
Synonyms: MRXSR; syndromic X-linked mental retardation, Raymond type; syndromic X-linked mental retardation, Zdhhc9-related; X-linked syndromic intellectual developmental disorder Raymond type
Parent terms: is a syndromic X-linked intellectual disability
Evidence codes: IEA electronic annotation

Associated genes (1):
- Zdhhc9 (zDHHC palmitoyltransferase 9): implicated via orthology, IEA based on ZDHHC9 (Hsa), Zdhhc9 (Mmu)
